Organism: Homo sapiens
Source: Harmonizome dataset PFOCR Pathway Figure Associations 2024
Set type: pathway
Association: protein-pathway associations extracted from figures in published literature
Measurement: association by literature curation

Genes (11):
- ANGPT2 (angiopoietin 2)
- WNT3 (Wnt family member 3)
- GSC (goosecoid homeobox)
- CX3CR1 (C-X3-C motif chemokine receptor 1)
- CXCR4 (C-X-C motif chemokine receptor 4)
- CDH2 (cadherin 2)
- LIF (LIF interleukin 6 family cytokine)
- SOX2 (SRY-box transcription factor 2)
- CD44 (CD44 molecule (IN blood group))
- TH (tyrosine hydroxylase)
- WNT5A (Wnt family member 5A)

Set: PMC10139189__F1
Migration and invasion of GBM cells is related to the inherent capacity and the cellular interactions that occur on the migratory front (Pathway Figure Optical Character Recognition, )
Study: PMC10139189
Link: https://pfocr.wikipathways.org/figures/PMC10139189__F1.html
